# obstructive jaundice

Organism: Danio rerio
Source: Alliance of Genome Resources disease annotations
Evidence codes: IEA electronic annotation

A cholestasis characterized by yellowish pigmentation of the skin and sclera due to high bilirubin levels resulting from biliary tract obstruction.

Associated genes (14):
- admb (adrenomedullin b): marker via orthology, IEA based on Adm (Rno)
- ccl35.2 (chemokine (C-C motif) ligand 35, duplicate 2): implicated via orthology, IEA based on Ccl2 (Rno)
- ccl38.1 (chemokine (C-C motif) ligand 38, duplicate 1): implicated via orthology, IEA based on Ccl2 (Rno)
- ccl38.6 (chemokine (C-C motif) ligand 38, duplicate 6): implicated via orthology, IEA based on Ccl2 (Rno)
- cfh (complement factor H): marker via orthology, IEA based on Cfh (Rno)
- cfhl1 (complement factor H like 1): marker via orthology, IEA based on Cfh (Rno)
- cfhl2 (complement factor H like 2): marker via orthology, IEA based on Cfh (Rno)
- gpt (glutamic--pyruvic transaminase): marker via orthology, IEA based on Gpt (Rno)
- hmgb1a (high mobility group box 1a): marker via orthology, IEA based on Hmgb1 (Rno)
- hmgb1b (high mobility group box 1b): marker via orthology, IEA based on Hmgb1 (Rno)
- irf5 (interferon regulatory factor 5): marker via orthology, IEA based on Irf5 (Rno)
- pcna (proliferating cell nuclear antigen): marker via orthology, IEA based on Pcna (Rno)
- si:ch211-217a12.1 (si:ch211-217a12.1): marker via orthology, IEA based on Gpt (Rno)
- ucp2 (uncoupling protein 2): marker via orthology, IEA based on Ucp2 (Rno)

Further genes annotated to more specific terms (18):
add2, ank1a, ank1b, klf1, slc4a10a, slc4a10b, slc4a11, slc4a1a, slc4a1b, slc4a2a, slc4a2b, slc4a3, slc4a4a, slc4a4b, slc4a5a, slc4a5b, slc4a7, sptb

Identifier: DOID:13603
Synonyms: cholestatic jaundice; cholestatic jaundice syndrome; mechanical jaundice; obstructive hyperbilirubinemia
Parent terms: is a cholestasis; is a Jaundice
Child terms with annotated genes: hereditary spherocytosis (18)
